Organism: Canis lupus familiaris
Source: Gene Ontology annotations
Aspect: biological process
Evidence codes: IEA electronic annotation

Genes annotated directly (1):
- NDC80 (NDC80 kinetochore complex component): involved in, IEA

GO term: G2/MI transition of meiotic cell cycle
The cell cycle process in which a cell progresses from meiotic G2 phase to M phase of meiosis I.
Identifier: GO:0008315
Synonyms: meiotic cell cycle G2/MI phase transition; meiotic G2/MI phase transition; meiotic G2/MI transition
Parent terms: is a meiotic cell cycle phase transition; is a cell cycle G2/M phase transition; is a meiosis I cell cycle process
